KBTBD11
Homo sapiens, miEAA, NPInter mature

microRNAs (22):
hsa-miR-10b-3p, hsa-miR-130a-3p, hsa-miR-140-3p, hsa-miR-181a-2-3p, hsa-miR-205-3p, hsa-miR-218-2-3p, hsa-miR-2278, hsa-miR-23a-3p, hsa-miR-23b-3p, hsa-miR-30b-3p, hsa-miR-30c-1-3p, hsa-miR-374b-3p, hsa-miR-4252, hsa-miR-4282, hsa-miR-4308, hsa-miR-4329, hsa-miR-498-5p, hsa-miR-509-3p, hsa-miR-573, hsa-miR-603, hsa-miR-640, hsa-miR-769-3p
